Organism: Mus musculus
Source: Alliance of Genome Resources disease annotations
Evidence codes: IEA electronic annotation

Associated genes (1):
- Ndufb3 (NADH:ubiquinone oxidoreductase subunit B3): implicated via orthology, IEA based on NDUFB3 (Hsa)

Disease: nuclear type mitochondrial complex I deficiency 25
A nuclear type mitochondrial complex I deficiency that has material basis in homozygous and compound heterozygous mutation in the NDUFB3 gene on chromosome 2q33.1.
Identifier: DOID:0112067
Synonyms: MC1DN25
Parent terms: is a autosomal recessive disease; is a nuclear type mitochondrial complex I deficiency
